Fetal macrosomia
Homo sapiens, Enrichr library Rare Diseases GeneRIF Gene Lists

Set type: genes associated with a disease
Resource: https://www.ncbi.nlm.nih.gov/gene/about-generif

Genes (55):
- DIS3L2 (DIS3 like 3'-5' exoribonuclease 2)
- PTCH1 (patched 1)
- SLC2A1 (solute carrier family 2 member 1)
- VEGFA (vascular endothelial growth factor A)
- GNAS (GNAS complex locus)
- LIPE (lipase E, hormone sensitive type)
- IGF1 (insulin like growth factor 1)
- GCK (glucokinase)
- NPPB (natriuretic peptide B)
- IGF1R (insulin like growth factor 1 receptor)
- MIR376A1 (microRNA 376a-1)
- CXCL8 (C-X-C motif chemokine ligand 8)
- MIR194-1 (microRNA 194-1)
- CACNA1D (calcium voltage-gated channel subunit alpha1 D)
- MBL2 (mannose binding lectin 2)
- APOA1 (apolipoprotein A1)
- NTRK2 (neurotrophic receptor tyrosine kinase 2)
- ABCC8 (ATP binding cassette subfamily C member 8)
- KCNQ1OT1 (KCNQ1 opposite strand/antisense transcript 1)
- MIR21 (microRNA 21)
- LGALS13 (galectin 13)
- CD34 (CD34 molecule)
- NAMPT (nicotinamide phosphoribosyltransferase)
- FUT4 (fucosyltransferase 4)
- TNNT1 (troponin T1, slow skeletal type)
- SLC2A9 (solute carrier family 2 member 9)
- RBP4 (retinol binding protein 4)
- NTN1 (netrin 1)
- LIPG (lipase G, endothelial type)
- INS (insulin)
- IL6 (interleukin 6)
- ADIPOQ (adiponectin, C1Q and collagen domain containing)
- BDNF (brain derived neurotrophic factor)
- PAPPA (pappalysin 1)
- FABP4 (fatty acid binding protein 4)
- MTOR (mechanistic target of rapamycin kinase)
- GH2 (growth hormone 2)
- H19 (H19 imprinted maternally expressed transcript)
- KDR (kinase insert domain receptor)
- LEP (leptin)
- IGFBP1 (insulin like growth factor binding protein 1)
- FGF2 (fibroblast growth factor 2)
- NTN4 (netrin 4)
- CAV1 (caveolin 1)
- HNF1A (HNF1 homeobox A)
- IGF2 (insulin like growth factor 2)
- APOM (apolipoprotein M)
- CDKN1C (cyclin dependent kinase inhibitor 1C)
- FBLN5 (fibulin 5)
- STX16 (syntaxin 16)
- GHRL (ghrelin and obestatin prepropeptide)
- TNF (tumor necrosis factor)
- FLT1 (fms related receptor tyrosine kinase 1)
- IGFBP3 (insulin like growth factor binding protein 3)
- HNF4A (hepatocyte nuclear factor 4 alpha)
